Organism: Homo sapiens
Source: ChEA3 tissue library, lymphatic
Content: genes co-expressed with the factor in samples of this tissue

Co-expressed genes (300):
TRNP1, FN1, CDKN2A, SLC20A1, PLOD2, TWIST1, ITGA5, PCDHGA12, VGF, FOXL1, NPTX2, LAMA1, AOX1, RTN4RL1, ALX1, WNT5A, CTSB, ECM1, FKBP10, TIMP1, ZNF560, IRX5, LOXL2, IGFN1, BTG4,
COL25A1, AC004870.5, CDKN2B, PKD1, SHC1, CLEC11A, KIAA1755, DLX1, PCDHGC5, CGB8, CPA4, LGALS3BP, NIBAN2, COL5A2, TUBB3, PHLDA2, BMP1, TFAP2A, MT2A, QPCT, PFN2, YAP1P1, SRPX2, UCN2, COL1A2,
CTB-60B18.22, F3, GAPDHP66, TENT5D, ELOVL3, GPR39, SLC45A2, CHPF, IFI6, RGMB, ITGA3, SATB2, HOXC8, GPC1, FBN2, MDFI, RP5-1121H13.1, AC009133.22, FOXD1, TUSC3, PTGES, NEFH, TMEM179, EXTL2, FZD2,
RP11-22C8.1, LY6E, LTBP1, EVA1B, RP11-566K11.2, AC234582.2, GCK, NRCAM, CYTL1, NXF3, MINPP1, DCBLD2, TEX15, TMEM59L, SYDE1, ARL9, SMIM45, GGTLC4P, PLIN3, MEIS3P2, GLB1L, SNAP25, NRSN2, MEIS3P1, SLC25A6P1,
ANKRD36P1, ARMCX2, GBA1, DLX2, FOXL2, FOXE3, CTB-60B18.10, FBLL1, TAF7L, LAMB1, GRIN2D, NCSTN, AC009237.17, AC009238.7, IL36R, RP11-359E7.3, PPP1R12BP1, EVC, STRA6, CGB7, GPX8, IFIT1, IGFBP2, PCOLCE, ARSI,
MAGED1, SPMAP2L, CTD-3162L10.5, CH17-472G23.1, MRC2, SERPINH1, SPATS2L, HRH1, NR2F1, NBPF4, GALNT5, POPDC3, RP11-501C14.7, SPESP1, BRME1, MTCL3, KLF17, ITGB5, HMGA2, CTB-60B18.6, PCDHGA3, TLR3, PLEKHA4, GPRIN1, C6orf120,
SLC9A1, SLC6A15, ITGB1, MARVELD1, GPR62, SEMA3C, CERCAM, COLGALT1, ASPH, FKBP14, SERPINE1, UBTD1, FAM162B, MMP14, RP11-270L13.1, MTND6P3, RP11-495P10.9, ANXA2P1, CALU, CGB1, CNP, CKAP4, OMP, TIMP2, STX1A,
KRT8P47, CAPN2, RPN2, BIN1, POGLUT3, PLD3, WLS, CBARP, COL7A1, BCL2L13, HSPA8P6, SLC10A4, TEAD1, PEG10, ANKH, P3H3, RPSAP27, LIMA1, ZNF732, RIN1, AC009299.5, COPS8, SLC16A8, ASAP2, CAVIN3,
KRTAP2-3, TUBB4B, RP11-478C6.5, WNT5B, GAPDHP67, PLAUR, COL1A1, RP11-529A4.4, CMPK2, IGF2BP3, RP11-989E6.13, CD276, FGFR1, EPS8, RP11-440D17.6, CHSY3, CDC42BPB, RP11-67P15.1, IKBIP, EIF4G1, GPSM1, LINC02693, OAS3, ZFR2, IGF2BP1,
OAS2, BSG, UCHL1, ZSWIM2, HOXC5, TNFRSF10B, HSPB1P1, KIF7, MEIS3, ZDHHC5, SMIM21, CCN2, RP11-80H5.5, SPON2, TPBG, NLGN2, RFX8, RIGI, ISG15, ACSL4, CUL7, RAB38, LAMC1, ZNF541, FOXC2,
LHB, ARF4, GLIS1, AGPAT1, C14orf39, APCDD1L, RP1-186E20.1, GANAB, KIRREL1, GOLIM4, A4GNT, RTN4, GGT5, SPX, MESP2, P3H4, SPRY4, CTD-2278I10.6, FGF5, FBLIM1, PLOD1, TNFRSF1A, CD63, XRCC6P5, CHST3,
TNFRSF12A, SMARCA1, GBX2, NETO2, KRTAP1-5, KIAA0408, PPP1R3C, CLMP, DCBLD1, IFNE, LLGL1, HMGN1P20, CYP1B1, DIRAS3, ACTN1, SPRED3, RP11-1085N6.1, AGRN, CGB3, SHROOM2, PDLIM4, RAD21L1, MX1, QSOX1, RAB34

Transcription factor: GBX1 (gastrulation brain homeobox 1)
